Term: Sjogren's syndrome
Species: Homo sapiens
Database: DISEASES (Jensen lab), knowledge channel; confidence from 1 to 5
Description: An autoimmune disease that involves attack of immune cells which destroy the exocrine glands that produce tears and saliva.
Identifier: DOID:12894
Synonyms: Sicca Syndrome; Sjogren Syndrome; Sjögren syndrome; xerodermosteosis
Parent terms: is a autoimmune disease of exocrine system; is a dry eye syndrome; is a rheumatoid arthritis; is a Xerostomia

Genes annotated directly (1):
- TTR (transthyretin): confidence 3, AmyCo
